Organism: Homo sapiens
Source: Harmonizome dataset CCLE Cell Line Gene Mutation Profiles
Set type: cell line
Association: gene-cell line associations by mutation of gene in cell line
Measurement: gene mutation by hybrid capture sequencing

Genes (64):
ATRX, CARD10, FN1, DYRK1A, MLLT6, PDGFRA, CAD, CYFIP1, CTBP2, NEK3, LATS2, TTBK1, ROS1, ILK, NF1, ALPK2, FOXP1, ADAM28, TAF1L, EPHA6, CLTCL1, OBSCN, MOK, NR1H2, AKAP12,
NFATC1, ADGRG4, ATP10A, NCAM1, KAT6B, TTN, VEGFC, HIF1A, PDE4DIP, MAP2K1, KMT2A, MAML3, PAX3, AAK1, FLI1, OR4E2, PDCD11, GRIA3, ETV1, WNK3, RAD51, CSMD3, MTMR11, CEP43, ITPR2,
TLX3, MAP3K14, TAF15, CXCL12, NOTCH4, TP53, MYLK, CAMKK2, MCL1, HSP90AB1, LETM2, GUCY2C, UBE3B, PRKDC

Set: TM31
A immortal human brain-derived cell line cell that has the characteristics: Human cell line derived from astrocytoma developed in a patient with NF-1 (neurofibromatosis type 1) (Cell Line Ontology, CLO_0050635)
